# peptide antigen transport (GO:0046968)

Organism: Homo sapiens
Source: miEAA, GO Annotations indirect mature

microRNAs (54):
hsa-miR-1252-3p, hsa-miR-1468-3p, hsa-miR-1827, hsa-miR-2114-3p, hsa-miR-2467-5p, hsa-miR-302b-5p, hsa-miR-302d-5p, hsa-miR-3188, hsa-miR-34b-3p, hsa-miR-3614-5p, hsa-miR-3662, hsa-miR-3667-5p, hsa-miR-3670, hsa-miR-3929, hsa-miR-3975, hsa-miR-4252, hsa-miR-4316, hsa-miR-4323, hsa-miR-4478, hsa-miR-451b, hsa-miR-4636, hsa-miR-4649-3p, hsa-miR-4690-3p, hsa-miR-4696, hsa-miR-4698,
hsa-miR-4722-5p, hsa-miR-4768-3p, hsa-miR-4793-3p, hsa-miR-485-5p, hsa-miR-495-5p, hsa-miR-508-5p, hsa-miR-548aj-5p, hsa-miR-548aw, hsa-miR-548f-5p, hsa-miR-548g-5p, hsa-miR-548x-5p, hsa-miR-556-5p, hsa-miR-5685, hsa-miR-596, hsa-miR-6500-3p, hsa-miR-6501-3p, hsa-miR-6512-3p, hsa-miR-665, hsa-miR-6720-5p, hsa-miR-6808-5p, hsa-miR-6823-3p, hsa-miR-6840-3p, hsa-miR-6849-3p, hsa-miR-6884-5p, hsa-miR-6893-5p,
hsa-miR-7160-5p, hsa-miR-766-3p, hsa-miR-7703, hsa-miR-940
